MIF4GD
Homo sapiens, miEAA, NPInter mature

microRNAs (19):
hsa-miR-103a-2-5p, hsa-miR-107, hsa-miR-1179, hsa-miR-2115-3p, hsa-miR-219a-1-3p, hsa-miR-3074-3p, hsa-miR-3180-3p, hsa-miR-361-3p, hsa-miR-374a-3p, hsa-miR-383-5p, hsa-miR-4276, hsa-miR-4310, hsa-miR-493-3p, hsa-miR-520a-3p, hsa-miR-525-3p, hsa-miR-582-3p, hsa-miR-658, hsa-miR-889-3p, hsa-miR-892b
